# protein localization to cell surface

Organism: Rattus norvegicus
Source: Gene Ontology annotations
Aspect: biological process
Evidence codes: IBA biological aspect of ancestor; IDA direct assay; IEA electronic annotation; IMP mutant phenotype; ISO sequence orthology; ISS sequence or structural similarity

A process in which a protein is transported to, or maintained in, a location within the external part of the cell wall and/or plasma membrane.

Genes annotated directly (12):
- Ctnnb1 (catenin beta 1): involved in, ISS; ISO
- Emp2 (epithelial membrane protein 2): involved in, ISS; ISO
- Gga1 (golgi associated, gamma adaptin ear containing, ARF binding protein 1): involved in, IBA; IEA; ISO
- Gga3 (golgi associated, gamma adaptin ear containing, ARF binding protein 3): involved in, IBA; IEA; ISO
- Mesd (mesoderm development LRP chaperone): acts upstream of or within, ISO | involved in, ISS
- Prrt1 (proline-rich transmembrane protein 1): involved in, ISS; ISO
- Ric3 (RIC3 acetylcholine receptor chaperone): involved in, IBA
- Slc28a2 (solute carrier family 28 member 2): involved in, IDA PMID:16390326
- Stx4 (syntaxin 4): involved in, IMP PMID:32963038
- Tsc2 (TSC complex subunit 2): involved in, IMP PMID:20813961
- Unc50 (unc-50 inner nuclear membrane RNA binding protein): involved in, IDA PMID:10980252
- Usp4 (ubiquitin specific peptidase 4): involved in, ISS; IEA; ISO

Genes annotated directly: involved in, ISO (13):
- Angpt1 (angiopoietin 1)
- Ank2 (ankyrin 2)
- Cd177 (CD177 molecule)
- Fbln5 (fibulin 5)
- Fgf7 (fibroblast growth factor 7)
- Gga2 (golgi associated, gamma adaptin ear containing, ARF binding protein 2)
- Gpihbp1 (glycosylphosphatidylinositol anchored high density lipoprotein binding protein 1)
- Jam3 (junctional adhesion molecule 3)
- Plaur (plasminogen activator, urokinase receptor)
- Ptprk (protein tyrosine phosphatase, receptor type, K)
- Vcl (vinculin)
- Vps54 (VPS54 subunit of GARP complex)
- Washc1 (WASH complex subunit 1)

Genes annotated directly: acts upstream of or within, ISO (4):
- Rab11a (RAB11a, member RAS oncogene family)
- Nlgn2 (neuroligin 2)
- Ap3b1 (adaptor related protein complex 3 subunit beta 1)
- Abcc1 (ATP binding cassette subfamily C member 1)

Genes annotated directly: involved in, IEA; ISO (5):
Arf6, Fcnb, Fgf10, Flna, Ptpru

Identifier: GO:0034394
Synonyms: protein localisation at cell surface; protein localization at cell surface
Parent terms: is a intracellular protein localization
